Organism: Drosophila melanogaster
Source: FlyBase phenotype annotations (phenotypic class, or the anatomical structure affected)

Genes whose perturbation gives this phenotype (2):
- insc (inscuteable): insc<P8> PMID:7615665
- tin (tinman): tin<346> PMID:9621427

Phenotype: muscle cell of abdominal 7 dorsal transverse muscle 1
Any muscle cell (FBbt:00005074) that is part of some abdominal 7 dorsal transverse muscle 1 (FBbt:00058745).
Identifier: FBbt:00000944
Synonyms: A7 DT1 cell
Parent terms: is a muscle cell of A1-7 dorsal transverse muscle 1; is a abdominal 7 transverse muscle cell; part of abdominal 7 dorsal transverse muscle 1
